Organism: Homo sapiens
Source: Human Phenotype Ontology gene annotations

Genes with this phenotype in their diseases (20):
- TGM5 (transglutaminase 5): Acral peeling skin syndrome (ORPHA:263534, frequent)
- CSTA (cystatin A): Acral peeling skin syndrome (ORPHA:263534, frequent)
- KDM6B (lysine demethylase 6B): neurodevelopmental disorder with coarse facies and mild distal skeletal abnormalities (OMIM:618505, 1/1)
- SPTBN1 (spectrin beta, non-erythrocytic 1): developmental delay, impaired speech, and behavioral abnormalities (OMIM:619475, 3/29)
- CHD1 (chromodomain helicase DNA binding protein 1): Intellectual disability-autism-speech apraxia-craniofacial dysmorphism syndrome (ORPHA:529965, frequent)
- ARL6 (ARF like GTPase 6): Bardet-Biedl syndrome 1 (OMIM:209900)
- CCDC28B (coiled-coil domain containing 28B): Bardet-Biedl syndrome 1 (OMIM:209900)
- DPP9 (dipeptidyl peptidase 9): hatipoglu immunodeficiency syndrome (OMIM:620331, 2/4)
- PLCG2 (phospholipase C gamma 2): familial cold autoinflammatory syndrome 3 (OMIM:614468, 15/27)
- ADA (adenosine deaminase): T-B-NK- severe combined immunodeficiency due to adenosine deaminase deficiency (ORPHA:277, frequent)
- FOXP1 (forkhead box P1): FOXP1 Syndrome (ORPHA:391372, occasional)
- CTLA4 (cytotoxic T-lymphocyte associated protein 4): autoimmune lymphoproliferative syndrome due to CTLA4 haploinsufficiency (OMIM:616100, 2/6)
- CRELD1 (CRELD disulfide isomerase 1): Jeffries-Lakhani neurodevelopmental syndrome (OMIM:620771, 1/18)
- AMOTL1 (angiomotin like 1): craniofaciocardiohepatic syndrome (OMIM:621192, 1/1)
- BBS1 (Bardet-Biedl syndrome 1): Bardet-Biedl syndrome 1 (OMIM:209900)
- MTOR (mechanistic target of rapamycin kinase): Macrocephaly-intellectual disability-neurodevelopmental disorder-small thorax syndrome (ORPHA:457485, very rare)
- FOXP3 (forkhead box P3): Immune dysregulation-polyendocrinopathy-enteropathy-X-linked syndrome (ORPHA:37042, frequent)
- PTCRA (pre T cell antigen receptor alpha): immunodeficiency 126, susceptibility to (OMIM:620931, 1/1)
- SPINK5 (serine peptidase inhibitor Kazal type 5): Netherton syndrome (OMIM:256500, 3/6)
- PSTPIP1 (proline-serine-threonine phosphatase interacting protein 1): pyogenic arthritis-pyoderma gangrenosum-acne syndrome (OMIM:604416, 1/1)

Genes in whose patients this phenotype was looked for and not seen (2):
- LGI1 (leucine rich glioma inactivated 1): developmental and epileptic encephalopathy 121 (OMIM:621475, 0/3)
- SMAD2 (SMAD family member 2): Loeys-Dietz syndrome 6 (OMIM:619656, 0/4)

Further genes annotated to more specific terms (30):
ABCC9, CAMK2B, CARD11, CARMIL2, CDSN, COX4I2, CPN1, DOCK8, DSG1, FOCAD, HPD, IGHG2, IGKC, IL6ST, IPO8, ITGAV, JAK1, KRT74, LRRC7, PGM3, POLD3, PORCN, RBM8A, SIK3, SLC19A1,
SLC27A4, SOX6, STAT6, TCP1, TRAF3

Phenotype: Allergy
An allergy is an immune response or reaction to substances that are usually not harmful.
Identifier: HP:0012393
Parent terms: is a Immunologic hypersensitivity
Child terms with annotated genes: Allergic rhinitis (13); Allergic conjunctivitis (1); Seasonal allergy (1); Drug allergy (5); Food allergy (24)
